Set: PMC3235520__F1
Species: Homo sapiens
Database: Harmonizome dataset PFOCR Pathway Figure Associations 2023
Description: Proposed model of the type I interferon induction by HIV-1 and HIV-1-infected cells (Pathway Figure Optical Character Recognition, )
Study: PMC3235520
Link: https://pfocr.wikipathways.org/figures/PMC3235520__F1.html
Set type: pathway

Genes (7):
- TLR7 (toll like receptor 7)
- CD4 (CD4 molecule)
- CXCR4 (C-X-C motif chemokine receptor 4)
- TLR9 (toll like receptor 9)
- PDC (phosducin)
- MYD88 (MYD88 innate immune signal transduction adaptor)
- IRF3 (interferon regulatory factor 3)
